regulation of actin cytoskeleton organization
Canis lupus familiaris, Gene Ontology annotations

Any process that modulates the frequency, rate or extent of the formation, arrangement of constituent parts, or disassembly of cytoskeletal structures comprising actin filaments and their associated proteins.

Identifier: GO:0032956
Synonyms: regulation of actin cytoskeleton organisation
Parent terms: is a regulation of actin filament-based process; is a regulation of cytoskeleton organization
Regulates: regulates actin cytoskeleton organization
Child terms with annotated genes: regulation of actin filament length (106); regulation of myosin II filament organization (1); regulation of actomyosin structure organization (49); regulation of actin filament organization (162)
Aspect: biological process
Evidence codes: IBA biological aspect of ancestor; IEA electronic annotation; ISS sequence or structural similarity

Genes annotated directly (1):
- ARHGAP35 (Rho GTPase activating protein 35): involved in, ISS; IEA

Genes annotated directly: involved in, IEA (36):
- ABL1 (ABL proto-oncogene 1, non-receptor tyrosine kinase)
- ARHGAP18 (Rho GTPase activating protein 18)
- BAIAP2 (BAR/IMD domain containing adaptor protein 2)
- BAIAP2L1 (BAR/IMD domain containing adaptor protein 2 like 1)
- BST1 (bone marrow stromal cell antigen 1)
- CAPN10 (calpain 10)
- CCDC88A (coiled-coil domain containing 88A)
- CDK5R1 (cyclin dependent kinase 5 regulatory subunit 1)
- CORO1A (coronin 1A)
- CSF1R (colony stimulating factor 1 receptor)
- DAPK3 (death associated protein kinase 3)
- DIXDC1 (DIX domain containing 1)
- DMTN (dematin actin binding protein)
- EFNA5 (ephrin A5)
- ESAM (endothelial cell adhesion molecule)
- GPM6B (glycoprotein M6B)
- HCK (HCK proto-oncogene, Src family tyrosine kinase)
- HIP1R (huntingtin interacting protein 1 related)
- HRAS (HRas proto-oncogene, GTPase)
- IQGAP1 (IQ motif containing GTPase activating protein 1)
- MTOR (mechanistic target of rapamycin kinase)
- ODAM (odontogenic, ameloblast associated)
- PDGFRB (platelet derived growth factor receptor beta)
- PEAK3 (PEAK family member 3)
- PRKCD (protein kinase C delta)
- PRKCE (protein kinase C epsilon)
- PTK2B (protein tyrosine kinase 2 beta)
- RALA (RAS like proto-oncogene A)
- RAPGEF3 (Rap guanine nucleotide exchange factor 3)
- ROCK2 (Rho associated coiled-coil containing protein kinase 2)
- SMIM22 (small integral membrane protein 22)
- TAOK2 (TAO kinase 2)
- TESK1 (testis associated actin remodelling kinase 1)
- TGFB2 (transforming growth factor beta 2)
- TRPM2 (transient receptor potential cation channel subfamily M member 2)
- TWF2 (twinfilin actin binding protein 2)

Genes annotated directly: involved in, IBA (22):
- A0A8I3N4J8
- A0A8I3NIK5
- A0A8I3PNN9
- A0A8I3S634
- ARAP1 (ArfGAP with RhoGAP domain, ankyrin repeat and PH domain 1)
- ARAP3 (ArfGAP with RhoGAP domain, ankyrin repeat and PH domain 3)
- ARHGEF16 (Rho guanine nucleotide exchange factor 16)
- ARHGEF26 (Rho guanine nucleotide exchange factor 26)
- CIT (citron rho-interacting serine/threonine kinase)
- NAA20 (N-alpha-acetyltransferase 20, NatB catalytic subunit)
- NGEF (neuronal guanine nucleotide exchange factor)
- RAC1 (Rac family small GTPase 1)
- RAC2 (Rac family small GTPase 2)
- RAC3 (Rac family small GTPase 3)
- RHOA (ras homolog family member A)
- RHOBTB1 (Rho related BTB domain containing 1)
- RHOC (ras homolog family member C)
- RHOG (ras homolog family member G)
- RHOG2 (RHOG family member 2)
- RND1 (Rho family GTPase 1)
- RND2 (Rho family GTPase 2)
- ROCK1 (Rho associated coiled-coil containing protein kinase 1)

Genes annotated directly: involved in, IBA; IEA (10):
- ARHGAP17 (Rho GTPase activating protein 17)
- ARHGAP44 (Rho GTPase activating protein 44)
- ARHGEF15 (Rho guanine nucleotide exchange factor 15)
- ARHGEF19 (Rho guanine nucleotide exchange factor 19)
- ARHGEF5 (Rho guanine nucleotide exchange factor 5)
- FAM107A (family with sequence similarity 107 member A)
- MLST8 (MTOR associated protein, LST8 homolog)
- RHOD (ras homolog family member D)
- SH3BP1 (SH3 domain binding protein 1)
- SIGLEC15 (sialic acid binding Ig like lectin 15)

Further genes annotated to more specific terms (151):
A0A8I3N0P9, A0A8I3NQG6, A0A8I3NXL7, A0A8I3P6S3, A0A8I3RRG9, A0A8I3RV69, ABITRAM, ACTN2, ADD1, ADD2, ADD3, ALOX15, AP1AR, APOA1, ARFGEF1, ARFIP1, ARFIP2, ARHGAP28, ARHGEF10, ARHGEF10L, ARHGEF18, ARPC5, ARPC5L, ARPIN, ASAP3,
AVIL, BAIAP2L2, BMP10, C9orf72, CAPG, CAPZA2, CAPZA3, CAPZB, CARMIL1, CARMIL2, CARMIL3, CAV3, CCL21, CCL26, CDC42EP1, CDC42EP2, CDC42EP3, CDC42EP4, CDC42EP5, CFL2, CGNL1, COTL1, CRACD, CSF3, CTTN,
CYFIP1, CYFIP2, CYRIA, CYRIB, DBNL, DLC1, DNAI3, ECT2, EDN1, EPHA1, EVL, F2RL1, FCHSD1, FCHSD2, FER, FERMT2, FHOD1, FHOD3, FLII, GBA2, GMFB, GMFG, GPR65, GSN, HAX1,
HCLS1, INPP5K, INPPL1, KANK1, KANK2, KANK3, KANK4, LATS1, LIMA1, LIMCH1, LIMK1, LMOD1, LMOD2, LMOD3, LOC106558389, LOC612266, LPAR1, MTPN, MTSS1, MYADM, MYO3A, MYO3B, MYOC, NCK1, NCK2,
NCKAP1, NF2, PDXP, PFN1, PFN2, PFN3, PHLDB2, PICK1, PLEK, PLEKHG2, PLEKHH2, PPM1E, PRKN, PROX1, PYCARD, RAB40B, RASA1, RGCC, RHPN1, RHPN2, SCIN, SERPINF2, SH3PXD2B, SMAD4, SNX9,
SPTB, SPTBN1, SPTBN2, SSH1, SSH2, SSH3, SVIL, SYNPO, SYNPO2, SYNPO2L, TGFB3, TMOD1, TMOD3, TMOD4, TSC1, TWF1, VASP, VIL1, VILL, WASF1, WASF2, WASF3, WASHC5, WDR1, WHAMM,
XIRP2
